# organelle fission (GO:0048285)

Organism: Caenorhabditis elegans
Source: WormEnrichr library Coexpression Predicted GO Biological Process 2018
Set type: genes predicted for the term from their co-expression with genes already linked to it

Genes (200):
aak-1, acl-11, acly-2, air-1, aka-1, algn-8, app-1, atx-3, B0041.5, bath-42, C01F1.6, C17G10.1, C55B6.1, cas-2, catp-6, cct-4, cdc-25.1, cdc-48.1, cdc-7, cec-10, ced-3, ced-7, cept-2, cgh-1, chin-1,
clk-2, cogc-3, cogc-5, cpb-3, cpg-1, cpna-3, crml-1, cul-3, cyb-2.2, cye-1, cyld-1, czw-1, dab-1, dagl-2, drp-1, dyci-1, ech-1.2, ect-2, edc-3, efa-6, ehbp-1, eif-2A, elli-1, erfa-3, erl-1,
F10B5.2, F25G6.9, F26F2.7, F44E7.4, F52B5.2, fdps-1, fsn-1, gex-3, gfat-2, gla-3, gld-1, glp-1, hcp-1, him-17, hira-1, hmgr-1, hop-1, hpo-9, hrde-1, hrpk-1, hsp-90, hxk-1, idi-1, ifet-1, ikke-1,
ima-1, ima-2, ints-2, inx-14, ire-1, K12D12.5, kars-1, lap-1, lem-3, let-99, letm-1, mans-4, marc-3, mars-1, meg-1, meg-2, meg-4, mes-1, met-2, metl-1, mett-10, mex-1, mex-5, mex-6, mogs-1,
mre-11, mrp-4, msh-6, mut-14, mut-7, natc-1, nfx-1, nish-1, nmy-2, nos-1, npp-10, npp-14, npp-15, npp-22, npp-6, npp-9, nprt-1, ntl-2.2, odr-8, oma-2, orc-1, pak-2, pam-1, par-4, patr-1,
pgap-1, pgs-1, pold-1, pos-1, ppk-3, ppw-1, prg-1, psme-4, ptr-2, puf-3, puf-5, puf-6, puf-8, pup-2, qns-1, ran-3, rbg-3, rcor-1, rme-2, rml-1, rpn-1, rpn-10, rpn-2, rpn-5, rpn-9,
rpt-1, rpt-2, rpt-3, rrf-3, rtel-1, samp-1, sart-3, sdha-2, sel-10, sel-5, sep-1, skih-2, slfl-5, snpc-1.2, spn-4, sqv-5, srdf-3, sun-1, T05H10.1, T09F3.2, T16G12.6, tars-1, tbc-2, tbcd-1, tbp-1,
tpp-2, uba-1, ubq-1, ufd-3, usip-1, usp-46, usp28, vacl-14, vha-7, vps-16, vps-26, vps-35, vps-39, wago-4, wee-1.3, wrn-1, xpf-1, xpo-3, zif-1, zipt-7.1, ZK524.4, ZK973.1, zwl-1, zyg-11, zyg-9
